# MP_ABNORMAL_MEAN_CORPUSCULAR_HEMOGLOBIN_CONCENTRATION

Organism: Mus musculus
Source: MSigDB 2026.2.Mm, Mammalian Phenotype Ontology

deviation from the normal Hgb/Hct; the average hemoglobin concentration in a given volume of packed red cells, calculated from the hemoglobin therein and the hematocrit, in erythrocyte indices

Members (267):
4921509C19Rik, Aadacl4, Abca6, Abcb4, Abcg8, Ackr3, Acy3, Adamts18, Add1, Add2, Ahrr, Aicda, Ampd2, Ank1, Antxr2, Ap4e1, Appl2, Arfgef1, Aspg, Asxl1, Asxl2, Atosb, Atp11b, Atp2b4, Atp6v0d1,
Atp6v1b2, Atp8a1, B230219D22Rik, Baz1a, Bcl2l15, Bcorl1, Bex6, Blvra, Bmp6, Brat1, Btf3, C1qtnf7, Ccdc50, Ccdc66, Cdc42, Cdk6, Cdsn, Ceacam5, Cep290, Chd1, Clcc1, Clptm1, Cog6, Cops4, Coq8b,
Cp, Crlf3, Ctsm, Cubn, Cyp19a1, Ddc, Ddias, Dhx15, Diaph3, Dnaja4, Dnajc10, Dnase1l2, Duoxa2, E2f6, Ecrg4, Egfem1, Eif2b5, Epb42, Eps15, Ercc5, Erfe, Esrra, Exd1, Exoc6, Fam135a,
Fbxo36, Fbxo7, Fech, Fkbp6, Fras1, Gabpb2, Gabrg1, Gas7, Gcgr, Glyr1, Gnl1, Gnptg, Gpc4, Gpi1, Gpr146, Gpr15, Gprc5c, Gramd1c, Gramd2b, Gsdma3, Gsdme, Gtpbp10, Heph, Hint1, Hmbs,
Hnrnph1, Hprt1, Hs3st3b1, Hsf2bp, Il2ra, Il6st, Ints8, Iqcj, Ireb2, Itfg2, Itga8, Itgb3bp, Katnal1, Kctd1, Kel, Kif1b, Kit, Kitl, Klk5, Kmt2e, Kprp, Lgmn, Lpin2, Lrp11, Mapk15,
Med10, Mkrn2, Mmaa, Mmp11, Mospd1, Mrpl3, Mrps22, Myct1, Myo1c, Mysm1, Nadk2, Nefh, Nfkb1, Nhlh2, Nmt1, Nt5c1b, Nxn, Olah, Pacsin2, Paip1, Pate4, Pcdh18, Pde1b, Pex6, Pfdn6,
Pigc, Pla2g4e, Ppat, Ppie, Ppil6, Ppp1r15b, Ppp5c, Prf1, Prg4, Prkab1, Prkag1, Prkd1, Prkdc, Prom2, Prpf39, Prpf40a, Prss8, Psg16, Ptgis, Pxk, Qsox2, Rab11b, Rab40b, Rad18, Rai14,
Rasa3, Rbm22, Rd3, Rec8, Relch, Retnlg, Rev3l, Rfc1, Rhd, Rnf10, Rnf123, Rprd1b, Rpsa, Rusc1, Sdhb, Selenbp1, Sepsecs, Septin14, Serpinf1, Shprh, Sirt6, Skic3, Skida1, Slc11a2, Slc29a1,
Slc29a3, Slc38a10, Slc6a14, Slc6a5, Slc9a5, Slfn14, Smg9, Snx8, Sox13, Sparc, Spink12, Spta1, Steap3, Stk16, Stk38, Strn4, Stx2, Supt4a, Svop, Tal1, Tdp1, Tenm1, Tent5c, Tex2, Tfr2,
Thoc7, Tlcd5, Tm2d1, Tm9sf2, Tmcc2, Tmem129, Tmem94, Tmprss6, Tnip1, Tomm40, Tpi1, Trf, Trnt1, Trpc2, Tsc22d2, Ttc39a, Ttyh3, Txnl1, Tyw1, Ubac1, Uck2, Ulk1, Usp12, Usp19, Usp22,
Usp24, Usp32, Washc5, Wdr33, Wee1, Wnt6, Wwtr1, Xk, Zc3h12b, Zfp174, Zfp275, Zfp280d, Zfp326, Zfp536, Zfp574, Zfp641, Zswim1

Exact source: MP:0005640
